L-ascorbic acid binding
Bos taurus, Gene Ontology annotations

Binding to L-ascorbic acid, (2R)-2-[(1S)-1,2-dihydroxyethyl]-4-hydroxy-5-oxo-2,5-dihydrofuran-3-olate; L-ascorbic acid is vitamin C and has co-factor and anti-oxidant activities in many species.

Identifier: GO:0031418
Synonyms: L-ascorbate binding; vitamin C binding
Parent terms: is a vitamin binding; is a carboxylic acid binding; is a monosaccharide binding; is a heterocyclic compound binding
Aspect: molecular function
Evidence codes: IEA electronic annotation

Genes annotated directly: enables, IEA (16):
EGLN1, EGLN2, EGLN3, OGFOD1, OGFOD2, OGFOD3, P3H1, P3H2, P3H3, P4HA1, P4HA2, P4HA3, P4HTM, PLOD1, PLOD2, PLOD3
